Megalocornea
Homo sapiens, Human Phenotype Ontology gene annotations

An enlargement of the cornea with normal clarity and function. Megalocornea is diagnosed with a horizontal corneal diameter of 12 mm or more at birth or 13 mm or more after two years of age.

Identifier: HP:0000485
Synonyms: Anterior megalophthalmos; Enlarged cornea; Increased corneal diameter; Macrocornea
Parent terms: is a Abnormality of corneal size

Genes with this phenotype in their diseases (56):
- PITX2 (paired like homeodomain 2): Axenfeld-Rieger syndrome type 1 (OMIM:180500)
- LIMK1 (LIM domain kinase 1): Williams syndrome (ORPHA:904, occasional)
- KCNMA1 (potassium calcium-activated channel subfamily M alpha 1): Liang-Wang syndrome (OMIM:618729, 1/9)
- PRDM5 (PR/SET domain 5): Brittle cornea syndrome (ORPHA:90354, very rare)
- TMEM270 (transmembrane protein 270): Williams syndrome (ORPHA:904, occasional)
- FBN1 (fibrillin 1): Neonatal Marfan syndrome (ORPHA:284979, very frequent)
- GTF2I (general transcription factor IIi): Williams syndrome (ORPHA:904, occasional)
- MT-CYB (mitochondrially encoded cytochrome b): Histiocytoid cardiomyopathy (ORPHA:137675, very rare)
- MAF (MAF bZIP transcription factor): Aymé-Gripp syndrome (ORPHA:1272, occasional)
- LETM1 (leucine zipper and EF-hand containing transmembrane protein 1): Wolf-Hirschhorn syndrome (ORPHA:280, occasional)
- FKRP (fukutin related protein): Congenital muscular dystrophy with cerebellar involvement (ORPHA:370959, occasional); muscular dystrophy-dystroglycanopathy (congenital with brain and eye anomalies), type A1 (OMIM:236670)
- ELN (elastin): Williams syndrome (ORPHA:904, occasional)
- CPLX1 (complexin 1): Wolf-Hirschhorn syndrome (ORPHA:280, occasional)
- GTF2IRD2 (GTF2I repeat domain containing 2): Williams syndrome (ORPHA:904, occasional)
- ZNF469 (zinc finger protein 469): Brittle cornea syndrome (ORPHA:90354, very rare)
- PPP2CA (protein phosphatase 2 catalytic subunit alpha): Houge-Janssens syndrome 3 (OMIM:618354, 1/16)
- KIFBP (kinesin family binding protein): Goldberg-Shprintzen syndrome (OMIM:609460, 1/5)
- PIK3R1 (phosphoinositide-3-kinase regulatory subunit 1): SHORT syndrome (OMIM:269880); SHORT syndrome (ORPHA:3163, frequent)
- NSD2 (nuclear receptor binding SET domain protein 2): Wolf-Hirschhorn syndrome (ORPHA:280, occasional)
- CHRDL1 (chordin like 1): isolated congenital megalocornea (OMIM:309300, 16/16)
- MYOC (myocilin): Congenital glaucoma (ORPHA:98976, frequent)
- TINF2 (TERF1 interacting nuclear factor 2): Revesz syndrome (OMIM:268130)
- SH3PXD2B (SH3 and PX domains 2B): Frank-Ter Haar syndrome (OMIM:249420, 16/17)
- CYP1B1 (cytochrome P450 family 1 subfamily B member 1): Congenital glaucoma (ORPHA:98976, frequent)
- GTF2IRD1 (GTF2I repeat domain containing 1): Williams syndrome (ORPHA:904, occasional)
- TEK (TEK receptor tyrosine kinase): glaucoma 3, primary congenital, E (OMIM:617272); Congenital glaucoma (ORPHA:98976, frequent)
- DNAJC30 (DnaJ heat shock protein family (Hsp40) member C30): Williams syndrome (ORPHA:904, occasional)
- CLIP2 (CAP-Gly domain containing linker protein 2): Williams syndrome (ORPHA:904, occasional)
- POMK (protein O-mannose kinase): Congenital muscular dystrophy with cerebellar involvement (ORPHA:370959, occasional)
- COL11A1 (collagen type XI alpha 1 chain): fibrochondrogenesis 1 (OMIM:228520)
- GMPPB (GDP-mannose pyrophosphorylase B): Congenital muscular dystrophy with cerebellar involvement (ORPHA:370959, occasional)
- METTL27 (methyltransferase like 27): Williams syndrome (ORPHA:904, occasional)
- GNPTAB (N-acetylglucosamine-1-phosphate transferase subunits alpha and beta): mucolipidosis type II (OMIM:252500)
- NCF1 (neutrophil cytosolic factor 1): Williams syndrome (ORPHA:904, occasional)
- ANTXR1 (ANTXR cell adhesion molecule 1): GAPO syndrome (OMIM:230740, 3/3)
- RFC2 (replication factor C subunit 2): Williams syndrome (ORPHA:904, occasional)
- VPS37D (VPS37D subunit of ESCRT-I): Williams syndrome (ORPHA:904, occasional)
- NELFA (negative elongation factor complex member A): Wolf-Hirschhorn syndrome (ORPHA:280, occasional)
- POMT2 (protein O-mannosyltransferase 2): Congenital muscular dystrophy with cerebellar involvement (ORPHA:370959, occasional); muscular dystrophy-dystroglycanopathy (congenital with brain and eye anomalies), type A1 (OMIM:236670)
- FGFR2 (fibroblast growth factor receptor 2): FGFR2-related bent bone dysplasia (ORPHA:313855, very frequent)
- FKTN (fukutin): muscular dystrophy-dystroglycanopathy (congenital with brain and eye anomalies), type A1 (OMIM:236670)
- EIF4H (eukaryotic translation initiation factor 4H): Williams syndrome (ORPHA:904, occasional)
- LARGE1 (LARGE xylosyl- and glucuronyltransferase 1): muscular dystrophy-dystroglycanopathy (congenital with brain and eye anomalies), type A1 (OMIM:236670)
- LTBP2 (latent transforming growth factor beta binding protein 2): Congenital glaucoma (ORPHA:98976, frequent)
- FKBP6 (FKBP prolyl isomerase family member 6 (inactive)): Williams syndrome (ORPHA:904, occasional)
- FGD1 (FYVE, RhoGEF and PH domain containing 1): Aarskog-Scott syndrome (ORPHA:915, occasional)
- TBL2 (transducin beta like 2): Williams syndrome (ORPHA:904, occasional)
- KDM2B (lysine demethylase 2B): neurodevelopmental disorder with congenital cardiac defects and variable renal and ocular abnormalities (OMIM:621474, 1/1)
- PIGG (phosphatidylinositol glycan anchor biosynthesis class G (EMM blood group)): Wolf-Hirschhorn syndrome (ORPHA:280, occasional)
- BAZ1B (bromodomain adjacent to zinc finger domain 1B): Williams syndrome (ORPHA:904, occasional)
- CTBP1 (C-terminal binding protein 1): Wolf-Hirschhorn syndrome (ORPHA:280, occasional)
- BUD23 (BUD23 rRNA methyltransferase and ribosome maturation factor): Williams syndrome (ORPHA:904, occasional)
- STX1A (syntaxin 1A): Williams syndrome (ORPHA:904, occasional)
- POMGNT1 (protein O-linked mannose N-acetylglucosaminyltransferase 1 (beta 1,2-)): muscular dystrophy-dystroglycanopathy (congenital with brain and eye anomalies), type A3 (OMIM:253280); Congenital muscular dystrophy with cerebellar involvement (ORPHA:370959, occasional)
- CDH11 (cadherin 11): Elsahy-Waters syndrome (OMIM:211380, 1/2)
- POMT1 (protein O-mannosyltransferase 1): Congenital muscular dystrophy with cerebellar involvement (ORPHA:370959, occasional); muscular dystrophy-dystroglycanopathy (congenital with brain and eye anomalies), type A1 (OMIM:236670)

Genes in whose patients this phenotype was looked for and not seen (2):
- LTBP2 : microspherophakia and/or megalocornea, with ectopia lentis and with or without secondary glaucoma (OMIM:251750, 0/5)
- PRDM5 : brittle cornea syndrome 2 (OMIM:614170, 0/8)
